Structure: trunk mesenchyme derived from neural crest
Species: Mus musculus
Database: Alliance of Genome Resources curated wild-type expression
Identifier: EMAPA:16182
Parent terms: is a mesenchyme derived from neural crest; part of trunk mesenchyme
Aspect: anatomical structure

Genes expressed here (49):
- Gpnmb (glycoprotein (transmembrane) nmb): (TS19, RNA in situ) PMID:19493314
- Cdt1 (chromatin licensing and DNA replication factor 1): (TS13, RT-PCR) PMID:21425081
- Chaf1b (chromatin assembly factor 1, subunit B): (TS13, RT-PCR) PMID:21425081
- Uhrf1 (ubiquitin-like, containing PHD and RING finger domains, 1): (TS13, RT-PCR) PMID:21425081
- Tyr (tyrosinase): (TS19, RNA in situ) PMID:19493314
- Apex1 (apurinic/apyrimidinic endonuclease 1): (TS13, RT-PCR) PMID:21425081
- Snai2 (snail family zinc finger 2): (TS13, knock-in reporter) PMID:9659933; (TS13, RNA in situ) PMID:9659933; 1 more
- Myh9 (myosin, heavy polypeptide 9, non-muscle): (TS15, immunohistochemistry) PMID:9842715
- Mitf (melanogenesis associated transcription factor): (TS17, immunohistochemistry) PMID:9510032; (TS15, RNA in situ) PMID:9510032; 5 more
- Mef2c (myocyte enhancer factor 2C): (TS15, RNA in situ) PMID:9778514
- Myh10 (myosin, heavy polypeptide 10, non-muscle): (TS15, immunohistochemistry) PMID:9842715
- Exo1 (exonuclease 1): (TS13, RT-PCR) PMID:21425081
- Neurog2 (neurogenin 2): (TS14, RNA in situ) PMID:9000438
- Erbb3 (erb-b2 receptor tyrosine kinase 3): (TS17, RNA in situ) PMID:25038043; (TS15, RNA in situ) PMID:25038043
- Kif13a (kinesin family member 13A): (TS17, RNA in situ) PMID:11374900
- Ociad1 (OCIA domain containing 1): (TS19, immunohistochemistry) PMID:12889067; (TS17, RNA in situ) PMID:12889067; 1 more
- Ercc6l (excision repair cross-complementing rodent repair deficiency complementation group 6 like): (TS13, RT-PCR) PMID:21425081
- Lef1 (lymphoid enhancer binding factor 1): (TS15, RNA in situ) PMID:8223271
- Mef2a (myocyte enhancer factor 2A): (TS17, RNA in situ) PMID:8026334; (TS15, RNA in situ) PMID:8026334
- Pax3 (paired box 3): (TS16, knock-in reporter) PMID:18672055
- Sox10 (SRY (sex determining region Y)-box 10): (TS19, knock-in reporter) PMID:18397875; (TS17, immunohistochemistry) PMID:32984348; 1 more
- Chek1 (checkpoint kinase 1): (TS13, RT-PCR) PMID:21425081
- Ngfr (nerve growth factor receptor (TNFR superfamily, member 16)): (TS15, immunohistochemistry) PMID:19386662
- Slc45a2 (solute carrier family 45, member 2): (TS19, RNA in situ) PMID:19493314
- Twist1 (twist basic helix-loop-helix transcription factor 1): (TS16, RNA in situ) PMID:32984348
- Clspn (claspin): (TS13, RT-PCR) PMID:21425081
- Cdh6 (cadherin 6): (TS15, RNA in situ) PMID:9126293
- Tfap2a (transcription factor AP-2, alpha): (TS19, immunohistochemistry) PMID:26822476; (TS17, immunohistochemistry) PMID:26822476
- Frzb (frizzled-related protein): (TS15, RNA in situ) PMID:10654605
- Kit (Kit proto-oncogene receptor tyrosine kinase): (TS17, immunohistochemistry) PMID:9510032; (TS19, RNA in situ) PMID:10364428; 1 more
- Rfc1 (replication factor C (activator 1) 1): (TS13, RT-PCR) PMID:21425081
- Alx4 (aristaless-like homeobox 4): (TS18, RNA in situ) PMID:11518511
- Adamts9 (ADAM metallopeptidase with thrombospondin type 1 motif 9): (TS19, RNA in situ) PMID:15939373
- Hsp90aa1 (heat shock protein 90, alpha (cytosolic), class A member 1): (TS15, immunohistochemistry) PMID:12136260
- Ret (ret proto-oncogene): (TS19, knock-in reporter) PMID:17362911
- Eme1 (essential meiotic structure-specific endonuclease 1): (TS13, RT-PCR) PMID:21425081
- Grk2 (G protein-coupled receptor kinase 2): (TS15, RNA in situ) PMID:11044616
- Dct (dopachrome tautomerase): (TS18, RNA in situ) PMID:12812796; (TS19, RNA in situ) PMID:12925592; 7 more
- Pmel (premelanosome protein): (TS19, RNA in situ) PMID:19493314; (TS19, RNA in situ) PMID:39555938
- Cfl1 (cofilin 1, non-muscle): (TS15, RNA in situ) PMID:15649475
- Tcf7 (transcription factor 7, T cell specific): (TS15, RNA in situ) PMID:8223271
- Crabp1 (cellular retinoic acid binding protein I): (TS16, immunohistochemistry) PMID:1966832
- Mef2d (myocyte enhancer factor 2D): (TS17, RNA in situ) PMID:8026334
- Gal (galanin and GMAP prepropeptide): (TS17, immunohistochemistry) PMID:19263439
- Ascl1 (achaete-scute family bHLH transcription factor 1): (TS15, RNA in situ) PMID:8217843
- Dach1 (dachshund family transcription factor 1): (TS15, RNA in situ) PMID:9915577
- Itga4 (integrin alpha 4): (TS15, immunohistochemistry) PMID:9758701
- Nrp1 (neuropilin 1): (TS15, immunohistochemistry) PMID:19386662
- Rad18 (RAD18 E3 ubiquitin protein ligase): (TS13, RT-PCR) PMID:21425081
